Organism: Mus musculus
Source: Alliance of Genome Resources disease annotations
Evidence codes: IEA electronic annotation

Associated genes (1):
- Ncapd2 (non-SMC condensin I complex, subunit D2): implicated via orthology, IEA based on NCAPD2 (Hsa)

Disease: primary autosomal recessive microcephaly 21
A primary autosomal recessive microcephaly that has material basis in homozygous mutation in the NCAPD2 gene on chromosome 12p13.
Identifier: DOID:0051032
Synonyms: MCPH21
Parent terms: is a autosomal recessive primary microcephaly
